Organism: Mus musculus
Source: Rat Genome Database Pathway Ontology annotations
Evidence codes: IMP mutant phenotype; ISO sequence orthology; ISS sequence or structural similarity

Genes annotated directly (24):
- Adcy5 (adenylate cyclase 5): ISO PMID:26468202
- Adrb2 (adrenergic receptor, beta 2): ISS PMID:10577992
- Agtr2 (angiotensin II receptor, type 2): ISO PMID:22949090; ISS PMID:14657020
- Bdkrb1 (bradykinin receptor, beta 1): ISO PMID:16177542
- Bdkrb2 (bradykinin receptor, beta 2): ISO PMID:16177542
- Casr (calcium-sensing receptor): ISO PMID:22192592
- Chrm2 (cholinergic receptor, muscarinic 2, cardiac): ISO PMID:23841840
- Chrm4 (cholinergic receptor, muscarinic 4): ISO PMID:23841840
- Drd2 (dopamine receptor D2): IMP PMID:12121979; ISO PMID:21303898
- Drd3 (dopamine receptor D3): ISO PMID:21303898
- Drd4 (dopamine receptor D4): ISO PMID:21303898
- Gnai1 (G protein subunit alpha i1): ISO PMID:12890892; ISO PMID:23759942
- Gnai2 (G protein subunit alpha i2): ISO PMID:22949090; ISO PMID:23759942; ISO PMID:24831693
- Gnai3 (G protein subunit alpha i3): ISO PMID:22949090
- Gnao1 (guanine nucleotide binding protein, alpha O): ISO PMID:24831693
- Hcrtr2 (hypocretin (orexin) receptor 2): ISO PMID:12890892
- Oxtr (oxytocin receptor): ISO PMID:12826328
- Rgs2 (regulator of G-protein signaling 2): ISO PMID:21303898
- Rgs4 (regulator of G-protein signaling 4): ISO PMID:12239094; ISO PMID:21303898
- Rgs5 (regulator of G-protein signaling 5): ISO PMID:21393447
- Rgs7 (regulator of G protein signaling 7): ISO PMID:21303898
- Rgs7bp (regulator of G-protein signalling 7 binding protein): ISO PMID:21303898
- Rgs9 (regulator of G-protein signaling 9): ISO PMID:21303898
- S1pr1 (sphingosine-1-phosphate receptor 1): ISO PMID:11557736

Pathway: G protein mediated signaling pathway via Galphai family
Based on sequence similarity, the Galpha genes have been grouped into four classes. Exchange of GDP to GTP promoted through binding to receptors dissociates the heterotrimeric Galpha/beta/gamma complex. GTP-bound Galpha can then interact with downstream effectors. Lipid modification of Galpha regulates membrane localization and interactions with specific effectors.
Identifier: PW:0000228
Parent terms: is a heterotrimeric G protein mediated signaling pathway
